destabilize
Homo sapiens, Harmonizome dataset GeneRIF Biological Term Annotations

Set type: biological term
Association: gene-biological term associations from literature-supported statements describing functions of genes
Measurement: association by literature curation

Genes (54):
- CREBBP (CREB binding lysine acetyltransferase)
- MIR122 (microRNA 122)
- KCNA2 (potassium voltage-gated channel subfamily A member 2)
- TPM1 (tropomyosin 1)
- BIRC3 (baculoviral IAP repeat containing 3)
- ATP7A (ATPase copper transporting alpha)
- PARK7 (Parkinsonism associated deglycase)
- TIAL1 (TIA1 cytotoxic granule associated RNA binding protein like 1)
- BAX (BCL2 associated X, apoptosis regulator)
- DUT (deoxyuridine triphosphatase)
- USH1C (USH1 protein network component harmonin)
- BCL2L1 (BCL2 like 1)
- STMN2 (stathmin 2)
- NR3C1 (nuclear receptor subfamily 3 group C member 1)
- SERPINE1 (serpin family E member 1)
- KCNJ11 (potassium inwardly rectifying channel subfamily J member 11)
- PEX3 (peroxisomal biogenesis factor 3)
- TERF2 (telomeric repeat binding factor 2)
- PDCD6IP (programmed cell death 6 interacting protein)
- TP53 (tumor protein p53)
- ATXN1 (ataxin 1)
- TUBA4A (tubulin alpha 4a)
- ZFP36 (ZFP36 zinc finger CCCH-type)
- ADSL (adenylosuccinate lyase)
- NOD2 (nucleotide binding oligomerization domain containing 2)
- ELAVL4 (ELAV like RNA binding protein 4)
- BID (BH3 interacting domain death agonist)
- CDC42 (cell division cycle 42)
- UVSSA (UV stimulated scaffold protein A)
- HIPK2 (homeodomain interacting protein kinase 2)
- ABCA1 (ATP binding cassette subfamily A member 1)
- SERPINC1 (serpin family C member 1)
- GTF2H2 (general transcription factor IIH subunit 2)
- AGO2 (argonaute RISC catalytic component 2)
- TINF2 (TERF1 interacting nuclear factor 2)
- PLD2 (phospholipase D2)
- AXIN1 (axin 1)
- CDKN1B (cyclin dependent kinase inhibitor 1B)
- MIR422A (microRNA 422a)
- GFM1 (G elongation factor mitochondrial 1)
- POLR2A (RNA polymerase II subunit A)
- CYP7A1 (cytochrome P450 family 7 subfamily A member 1)
- CBS (cystathionine beta-synthase)
- PDE2A (phosphodiesterase 2A)
- ATIC (5-aminoimidazole-4-carboxamide ribonucleotide formyltransferase/IMP cyclohydrolase)
- USH1G (USH1 protein network component sans)
- SLC2A1 (solute carrier family 2 member 1)
- EP300 (EP300 lysine acetyltransferase)
- PPIA (peptidylprolyl isomerase A)
- NRG1 (neuregulin 1)
- TARDBP (TAR DNA binding protein)
- THBS2 (thrombospondin 2)
- PRF1 (perforin 1)
- MIR27A (microRNA 27a)
